# small cochlear ganglion

Organism: Mus musculus
Source: Mouse Genome Informatics, Mammalian Phenotype annotations of single-gene genotypes

reduced size of the cochlear ganglion or of the sensory neuron cell bodies that conveys auditory sensation from the organ of Corti to the hindbrain and resides on the cochlear part of the vestibulocochlear nerve (eighth cranial nerve)

Genes whose perturbation gives this phenotype (8):
- Gabrb3 (GABRB3, gamma-aminobutyric acid type A receptor subunit beta 3): Gabrb3<tm1Geh>/Gabrb3<tm1Geh> PMID:12117532
- Ntf3 (neurotrophin 3): Ntf3<tm1Par>/Ntf3<tm1Par> PMID:9405689
- Igf1 (insulin-like growth factor 1): Igf1<tm1Arge>/Igf1<tm1Arge> PMID:11567053; Igf1<tm1Arge>/Igf1<+> PMID:11567053
- Slitrk6 (SLIT and NTRK-like family, member 6): Slitrk6<tm1.1Jaru>/Slitrk6<tm1.1Jaru> PMID:19936227
- Ntrk2 (neurotrophic tyrosine kinase, receptor, type 2): Ntrk2<tm1Bbd>/Ntrk2<tm1Bbd> PMID:7588071; Ntrk2<tm1Lfp>/Ntrk2<tm1Lfp> PMID:12654337; Ntrk2<tm1Bbd>/Ntrk2<tm1Bbd> PMID:12654337
- Lhfpl5 (lipoma HMGIC fusion partner-like 5): Lhfpl5<hscy>/Lhfpl5<hscy> PMID:15905332
- Ntrk3 (neurotrophic tyrosine kinase, receptor, type 3): Ntrk3<tm1Bbd>/Ntrk3<tm1Bbd> PMID:7588071; Ntrk3<tm1Par>/Ntrk3<tm1Par> PMID:9405689
- Pou4f3 (POU domain, class 4, transcription factor 3): Pou4f3<tm1.1(HBEGF)Rubel>/Pou4f3<+> PMID:25995473

Further genes annotated to more specific terms (10):
Pcdh15, Fgf3, mix, Adgrv1, Cys1, Mpv17, Myo15a, Pou4f1, Hr, Cdh23

Identifier: MP:0003986
Parent terms: is a abnormal cochlear ganglion morphology
Child terms with annotated genes: cochlear ganglion hypoplasia (12)
